cystathionine beta-synthase activity
Xenopus laevis, Gene Ontology annotations

Catalysis of the reaction: L-serine + L-homocysteine = cystathionine + H2O.

Identifier: GO:0004122
Parent terms: is a hydro-lyase activity
Aspect: molecular function
Evidence codes: IEA electronic annotation

Genes annotated directly (2):
- cbs.L (cystathionine-beta-synthase L homeolog): enables, IEA
- cbs.S (cystathionine-beta-synthase S homeolog): enables, IEA
